Organism: Homo sapiens
Source: miEAA, NPInter mature

microRNAs (22):
- hsa-miR-141-3p
- hsa-miR-143-3p
- hsa-miR-154-3p
- hsa-miR-190a-5p
- hsa-miR-299-3p
- hsa-miR-29a-5p
- hsa-miR-29b-2-5p
- hsa-miR-300
- hsa-miR-3184-3p
- hsa-miR-369-3p
- hsa-miR-376a-3p
- hsa-miR-376b-3p
- hsa-miR-377-3p
- hsa-miR-381-3p
- hsa-miR-382-5p
- hsa-miR-409-5p
- hsa-miR-423-5p
- hsa-miR-4770
- hsa-miR-487a-3p
- hsa-miR-5195-3p
- hsa-miR-582-3p
- hsa-miR-6088

microRNA set: GS1-259H13.2
